Organism: Homo sapiens
Source: Harmonizome dataset Rummagene Transcription Factor Associations 2026
Set type: transcription factor
Association: gene-transcription factor associations from automated text-mining of biomedical literature
Measurement: association by text-mining

Genes (13):
ALK, CDH1, CDH2, CLDN4, CLDN7, FN1, MMP2, RAB25, TGFB1, TWIST1, VIM, ZEB1, ZEB2

Gene set: PMC11967273-CAS-116-1034-s006.pdf-0-TWIST2_TWIST2
Study: PMC11967273
